Organism: Mus musculus (genes given as human orthologs)
Source: Harmonizome dataset MPO Gene-Phenotype Associations
Set type: phenotype
Association: gene-phenotype associations from phenotyping studies of knockout mice
Measurement: association by various assays depending on phenotype

Genes (153):
TGFB1, FOS, AMBN, NOS2, LAMB3, BARX1, EDA, KLK4, MTF2, IRF6, CDKN1B, COL1A1, SMG1, MECP2, TCIRG1, DCN, DMP1, SP3, VEGFA, BCL11B, ALKBH1, SOSTDC1, MMP14, EDAR, ALPL,
LAMC2, UBE3B, TP63, ZIC5, NGFR, BBX, OSR2, NSUN2, GLI2, FGFR3, POU1F1, RSPO2, NF2, BAZ1B, LAMA3, FUZ, SMPD3, CLCN5, PTCH1, RECQL4, ZMPSTE24, SLC25A21, SIRT1, CTNNB1, FAM20A,
CDON, MITF, OSTM1, PAX9, PTHLH, TRAF6, SLC4A4, ACVR2A, EXOC3L2, PTPN9, SLC20A2, ADAMTS2, PITX2, NKX2-3, AGPAT2, RPS6KA3, SH3PXD2B, SLC4A2, UROS, DLX5, CSF1, LAMA5, SIM2, SLC39A13, NPHP3,
GLI3, SPI1, NECTIN3, ANKH, HOXB8, CSF1R, FOXA2, ENAM, HOXB1, LTBP3, RUNX2, KDM4B, FAM20C, SETD5, SOX3, SP6, LMNA, SPRY2, CLCN7, SLC24A4, CDKN1A, IL1R1, TNFSF11, MSX2, MAP3K11,
FIG4, TBX1, RHOBTB3, CHST14, IFT27, SPARC, LRP6, TNFRSF11A, DSPP, NFE2L2, KAT14, EVC, LEF1, HHAT, NECTIN1, ITGA11, CTSK, SRC, SATB2, GJA1, MIGA2, VAX1, SPRY4, FGF10, STAG1,
CCND1, SLX4, CHUK, COL10A1, PC, LRP4, LPAR1, AMELY, MMP20, FGFR1, FST, NFIC, NPR2, BMP7, DISP1, CCL13, LTBP1, IFT88, FGFR2, MSX1, IDUA, INHBA, ANTXR1, EDARADD, FCGBP,
POSTN, CTSV, AKAP9

Gene set: abnormal tooth morphology
atypical size, shape or hard tissue structure of the teeth (Mammalian Phenotype Ontology, MP_0002100)
Link: http://www.informatics.jax.org/searches/Phat.cgi?id=MP:0002100
